# gluconokinase activity

Organism: Pseudomonas aeruginosa PAO1
Source: Gene Ontology annotations
Aspect: molecular function
Evidence codes: IBA biological aspect of ancestor; IEA electronic annotation

Catalysis of the reaction: D-gluconate + ATP = 6-phospho-D-gluconate + ADP + 2 H+.

Genes annotated directly (1):
- PA2321 (gluconokinase): enables, IEA; IBA

Identifier: GO:0046316
Parent terms: is a kinase activity; is a phosphotransferase activity, alcohol group as acceptor
